Organism: Homo sapiens
Source: Enrichr library Azimuth Cell Types 2021
Set type: marker genes of a cell type
Resource: https://azimuth.hubmapconsortium.org/

Genes (10):
RXFP1, INPP4B, VWA5B1, NR2F2-AS1, EDNRA, EDIL3, CSMD1, COL4A4, VIP, HTR3A

Gene list: VIP+ HTR3A+ Layer 1-2 GABAergic Neuron CL0000617
